# posterior lateral line development

Organism: Danio rerio
Source: ZFIN single-gene phenotypes, by affected structure or process
Aspect: biological process

The process whose specific outcome is the progression of the posterior lateral line over time, from its formation to the mature structure. The posterior lateral line consists of small sensory patches (neuromasts) located superficially on the skin or just under the skin in fluid-filled canals on the body and trunk of all fishes and most amphibians. The posterior lateral line develops from cranial ectodermal placodes situated behind the ear.

Genes whose perturbation gives this phenotype (8):
- hdac3 (histone deacetylase 3): (disrupted) WT + MO1-hdac3 ZDB-PUB-150924-6; (disrupted) zf551Tg + MO1-hdac3 ZDB-PUB-150924-6
- kif15 (kinesin family member 15): (disrupted) zf106Tg + MO2-kif15 ZDB-PUB-220405-11
- lef1 (lymphoid enhancer binding factor 1): (decreased process quality) lef1<u767/u767> ZDB-PUB-111007-2; (decreased process quality) zf106Tg + MO3-lef1 ZDB-PUB-111007-2; (decreased process quality) WT + MO3-lef1 ZDB-PUB-111007-2; 1 more
- mmp25b (matrix metallopeptidase 25b): (decreased process quality) AB + MO1-mmp25b + MO2-mmp25b ZDB-PUB-140731-4; (decreased process quality) AB + MO3-mmp25b ZDB-PUB-140731-4; (decreased process quality) AB + MO1-mmp25b ZDB-PUB-140731-4; 1 more
- neurod1 (neuronal differentiation 1): (disrupted) WT + MO1-neurod1 ZDB-PUB-060517-7
- prnprs3 (prion protein, related sequence 3): (decreased process quality) prnprs3<ua5001/ua5001> (AB) ZDB-PUB-141202-5; (decreased process quality) zf148Tg + MO5-prnprs3 ZDB-PUB-141202-5; (decreased process quality) WT + MO4-tp53 + MO5-prnprs3 ZDB-PUB-141202-5; 7 more
- slc7a6os (solute carrier family 7 member 6 opposite strand): (disrupted) AB + MO1-slc7a6os ZDB-PUB-150325-2
- wnk1b (WNK lysine deficient protein kinase 1b): (decreased process quality) WT + MO1-wnk1b ZDB-PUB-130118-5; (decreased process quality) zf106Tg + MO1-wnk1b ZDB-PUB-130118-5; (decreased process quality) zf106Tg + MO3-wnk1b ZDB-PUB-130118-5; 3 more

Further genes annotated to more specific terms (38):
slc12a5b, insm1a, ntrk2b, ngfrb, ackr3a, cxcr4b, slc17a8, kremen1, fbxo5, cdh4, epcam, il17rd, itchb, sema3d, ndrg2, esr1, src, mib1, tnfrsf19, prpf4, gnb1a, tgfb1a, rspo3, ildr1b, s1pr2,
tmie, eya4, gpc4, ext2, apc, ackr3b, cacna1da, sh3pxd2aa, shroom3, hoxb8a, f11r.1, cxcl12a, cdh23

Identifier: GO:0048916
Synonyms: PLL development
Parent terms: is a lateral line development; part of posterior lateral line system development
Child terms with annotated genes: posterior lateral line neuromast development (21); posterior lateral line neuromast primordium migration (28)
